GO0005759 mitochondrial matrix
Rattus norvegicus, miEAA, miRWalk GO mature

microRNAs (4):
rno-miR-29a-3p, rno-miR-375-3p, rno-miR-29c-3p, rno-miR-1-3p
